# magnesium ion homeostasis

Organism: Bos taurus
Source: Gene Ontology annotations
Aspect: biological process
Evidence codes: IBA biological aspect of ancestor; IEA electronic annotation

Any process involved in the maintenance of an internal steady state of magnesium ions within an organism or cell.

Genes annotated directly (2):
- CNNM2 (cyclin and CBS domain divalent metal cation transport mediator 2): involved in, IEA; IBA
- CNNM4 (cyclin and CBS domain divalent metal cation transport mediator 4): involved in, IEA; IBA

Genes annotated directly: involved in, IEA (4):
CNNM1, CNNM3, PTH, TRPM7

Further genes annotated to more specific terms (1):
- SLC41A1 (solute carrier family 41 member 1)

Identifier: GO:0010960
Parent terms: is a monoatomic cation homeostasis; is a inorganic ion homeostasis
Child terms with annotated genes: intracellular magnesium ion homeostasis (2)
